Organism: Homo sapiens
Source: CellMarker 2.0
Tissue: Undefined
Condition: normal

Marker genes (1):
- NCR1 (natural cytotoxicity triggering receptor 1): review (PMID 34716418)

Cell type: Activated natural killer cell, Undefined
Papers: Multisystem inflammatory syndrome in children and Kawasaki disease: a critical comparison. Nature reviews. Rheumatology 2021 (PMID 34716418)
